# Delta4-3-oxosteroid 5beta-reductase activity

Organism: Mus musculus
Source: Gene Ontology annotations
Aspect: molecular function
Evidence codes: IEA electronic annotation; ISO sequence orthology

Catalysis of the reaction: a 3-oxo-5beta-steroid + NADP+ = a 3-oxo-Delta(4)-steroid + H+ + NADPH. The enzyme from human efficiently catalyzes the reduction of progesterone, androstenedione, 17alpha-hydroxyprogesterone and testosterone to 5beta-reduced metabolites; it can also act on aldosterone, corticosterone and cortisol, but to a lesser extent. The bile acid intermediates 7alpha,12alpha-dihydroxy-4-cholesten-3- one and 7alpha-hydroxy-4-cholesten-3-one can also act as substrates.

Genes annotated directly (1):
- Akr1d1 (aldo-keto reductase family 1, member D1): enables, IEA

Genes annotated directly: enables, ISO (9):
- Akr1c12 (aldo-keto reductase family 1, member C12)
- Akr1c13 (aldo-keto reductase family 1, member C13)
- Akr1c14 (aldo-keto reductase family 1, member C14)
- Akr1c18 (aldo-keto reductase family 1, member C18)
- Akr1c19 (aldo-keto reductase family 1, member C19)
- Akr1c20 (aldo-keto reductase family 1, member C20)
- Akr1c21 (aldo-keto reductase family 1, member C21)
- Akr1c6 (aldo-keto reductase family 1, member C6)
- Akr1cl (aldo-keto reductase family 1, member C-like)

Identifier: GO:0047787
Synonyms: 3-oxo-5beta-steroid:NADP+ delta4-oxidoreductase activity; 3-oxo-Delta(4)-steroid 5-beta-reductase activity; 3-oxo-Delta4-steroid 5beta-reductase activity; Delta4-3-oxosteroid 5-beta-reductase activity
Parent terms: is a enone reductase activity
